Profilins (PFN)
Homo sapiens, HGNC gene groups

Profilin is an actin-binding protein involved in the dynamic turnover and restructuring of the actin cytoskeleton.   It is found in all eukaryotic organisms in most cells. Profilin is important for spatially and temporally controlled growth of actin microfilaments, which is an essential process in cellular locomotion and cell shape changes. This restructuring of the actin cytoskeleton is essential for processes such as organ development, wound healing, and the hunting down of infectious intruders by cells of the immune system.  Profilin also binds sequences rich in the amino acid proline in diverse proteins. While most profilin in the cell is bound to actin, profilins have over 50 different binding partners. Many of those are related to actin regulation, but profilin also seems to be involved in activities in the nucleus such as mRNA splicing.Profilin binds some variants of membrane phospholipids (phosphatidylinositol (4,5)-bisphosphate and inositol trisphosphate). The function of this interaction is the sequestration of profilin in an 'inactive' form, from where it can be released by action of the enzyme phospholipase C.  Profilin is the major allergen present in birch, grass, and other pollen and is found in Toxoplasma gondii as an essential part of host cell invasion. It is the specific pathogen-associated molecular pattern (PAMP) of TLR11. References: PMID:28501628.

Identifier: HGNC group 1827

Members (5):
- PFN1 (profilin 1)
- PFN2 (profilin 2)
- PFN3 (profilin 3)
- PFN4 (profilin family member 4)
- PFN5P (profilin 5, pseudogene)
